Gene set: PMC7724476-mmc5.xlsx-Sig 0 05 Up And Down regulated-Â 2000-2019 QIAGEN All Rights Reserved
Species: Homo sapiens
Database: Enrichr library Rummagene signatures
Study: PMC7724476
Set type: gene sets mined from supplementary tables of open-access papers
Resource: https://rummagene.com/

Labelled up (306):
FAM20C, BICD1, APOE, BACH2, ANKLE2, FOXP4, PTGER4, RTL5, OXNAD1, NCS1, SRGAP2, FRMD8P1, KSR1, CD63, DENND2A, CSF1, KIF21B, RAB7B, SPNS2, BAIAP2, CRISPLD1, NR0B1, PLIN2, TRIM36, MT-ND6,
NES, KHDRBS3, PLK2, RCCD1, GRB10, IVNS1ABP, SH3BP5, MAB21L2, BOK, WSB2, ZNF449, RAI1, PHLDA2, TMEM86A, S100A16, BTG1, BMP8A, LSMEM2, CARD10, TMEM181, LRRFIP1, ADGRL1, KCNK13, RCC2, FRMD8,
MCOLN3, NINL, AQP3, CRLF1, B3GAT1, PPM1E, RAX, PPARG, LSR, POLR3B, SQSTM1, SLC9A3, UBASH3B, EVC, FAM222A, RHOU, GPR68, CDC42EP4, GATAD2A, PLAC9, CRACDL, SH3GL1, PLEKHA2, METRNL, RAMP1,
FAM124A, LYPLAL1, TAFA5, UGDH, NACC1, CPNE4, GRAMD1B, CD276, IFNGR2, OPRD1, PIK3R3, LAD1, SPHK1, CHST15, HIVEP1, PYGO1, BMP8B, PGBD5, GEN1, PPM1H, KIAA1614, TTYH1, LRRC8A, TBC1D30, STX4,
CX3CL1, CNR1, IL17RD, KCTD15, MT-ND4, TMEM72, LRRC8E, TFEC, MFSD2A, KBTBD2, TRERF1, ALOX5, PTK7, IL27RA, CHST11, RIN2, DIXDC1, GREM1, EEPD1, ADAMTS1, SLC25A30, HR, GPAT3, N4BP3, UBL4A,
KLF9, ARHGAP31, ANXA1, DUSP6, FAM161A, SOX9, ZC3H7A, MT-ND5, GPCPD1, GCA, JUND, MT-ND1, BNC2, SLC16A14, RNF24, SH3TC2, DNAJC22, KCNA1, ZNF703, PDZD4, EFNA1, HRH1, CECR2, SMC6, CMKLR1,
TUBA1C, COBL, NHSL3, SDC4, WSB1, AHDC1, SSBP4, GPX4, ZNFX1, ATP2B4, TMEM200A, TENT5C, FMNL3, ZCCHC14, GAS7, LMNA, TMEM121, IGF2BP2, PGPEP1, ELF4, ADRA2C, ASPNAT, PDGFA, RFLNB, RCOR1,
RTN4, TRIM9, KRT8, CHRNA3, DUSP4, SLC25A40, SPATA2L, STK38L, PPFIBP2, SDC3, GRAMD2B, CEP170B, ZFP42, SHE, ATP5ME, S100A2, DDIT4, SPSB1, TNFRSF1A, FGFR1, FZD5, FZD2, RARRES2, ITGA7, CAMSAP1,
SPOCD1, LHX2, NEDD9, F3, GABRE, WWC1, ERMN, PXN, NOG, XPO1, PPL, LIMK1, FURIN, STX1B, ZDHHC23, POLI, HKDC1, SUN2, PITPNM3, PMAIP1, SLC30A10, GPR153, FRMD4B, LFNG, HES1,
PHYHIPL, ANO6, BEND3, HIC1, ADCYAP1, NPTX2, SFMBT1, S1PR5, MICALL2, RBM38, NAPRT, VCL, LGALS3, PDLIM4, LRFN4, CXXC5, TRIB2, TOB1, DLG2, SPTBN2, PPP1R18, TTLL4, RLBP1, SERPINE3, MT-ND2,
ZNF827, ELOB, TNFRSF12A, BMPR1B, EPHB2, PPP3CA, NPTXR, PPP1R13B, PHLDA3, FAM221A, GAS1, TMEM158, TEF, GABRA1, ARHGEF40, SNX30, ZNF804A, HS6ST1, LRRTM2, TRAF3, NAB1, ADRA2B, ST3GAL2, AMOTL2, TCF7,
CAVIN1, CMIP, MKNK2, MYLIP, CRX, TGFA, MAP2K3, PLIN3, LIPE, SNRPD2, EHD2, TACSTD2, TNS3, RUNX2, UFL1, ADORA2B, FLRT2, CRYZL1, SNX9, ITGB1BP1, GOLT1A, SLAIN1, CLIP2, FIGNL1, DNMT3A,
ZBTB46, CFAP97, GPR61, ARHGEF37, IL17RA, DBI
